microRNA set: F8A3
Species: Homo sapiens
Database: miEAA, miRTarBase mature

microRNAs (27):
hsa-miR-548x-5p hsa-miR-4513 hsa-miR-548g-5p hsa-miR-548aw hsa-miR-7107-5p hsa-miR-4439 hsa-miR-1234-3p hsa-miR-6855-3p hsa-miR-5189-5p hsa-miR-661 hsa-miR-548f-5p hsa-miR-3187-5p hsa-miR-6507-3p hsa-miR-6860 hsa-miR-612 hsa-miR-939-3p hsa-miR-1468-3p hsa-miR-3136-5p hsa-miR-4449 hsa-miR-548aj-5p hsa-miR-1285-3p hsa-miR-134-5p hsa-miR-92a-3p hsa-miR-6857-3p hsa-miR-3118
hsa-miR-224-5p hsa-miR-653-3p
